# hsa-miR-548o

Organism: Homo sapiens
Source: Harmonizome dataset TargetScan Predicted Conserved microRNA Targets
Set type: microRNA
Association: target gene-microRNA associations predicted using conserved miRNA seed sequences
Measurement: association by computational motif search

Genes (638):
KDM4C, IL6, ST3GAL6, NUP58, DDX4, SCAF4, RPS27L, DCC, ZNF473, AKAP9, SRI, TEX14, TEK, CPB2, PTPRG, SIRAL1, ANKRD49, TGFBR3, ARF6, BBOF1, HP1BP3, KIAA0408, RCC1, BIVM, CASP8AP2,
PGRMC1, TMEM50B, PRKACA, BRD2, AMMECR1, FGD4, YWHAH, NOVA1, THAP9, ZNF286B, ZNF286A, JAG1, TSNAX, SLC35F5, ZCCHC14, DNAJB6, GAPT, CXCL6, FZD4, ANK1, GRHL2, ZBTB43, ZBTB44, ATG12, ZCCHC3,
CBX6, SOX15, GPM6A, GLCCI1, ZNF70, NR2F2, CDH17, ZNF280C, ZBTB39, MYCN, HSPA4L, PAK5, RPE, PLAG1, SUSD3, FZD1, SLTM, TNFRSF19, COL11A1, SGMS2, KLF5, CDH1, ALG2, RIMKLA, HNRNPF,
HPSE2, PCSK2, GOLGA3, PNRC1, CYTH1, NUDT21, SMNDC1, ATL2, ZBTB33, ZNF512, OXSR1, ILRUN, MAT2B, PARP1, ASB7, EXOC5, CIPC, ARL6IP1, KHDRBS1, PGAP1, MEIOC, HMGCR, SNX10, PAQR9, STRN,
RYBP, FAM76A, CDYL, MAGEE1, PDS5A, ERICH3, EIF4G2, DERL1, LUZP6, PTPN9, SPSB1, KCTD12, MTPN, TMEM248, EFNB1, CYRIA, TTC39C, GRB2, IER3IP1, CRMP1, USP34, ENOPH1, NRF1, ATP2B1, OTUD6B,
TTN, TMEM128, BMPR2, SRSF3, HNRNPA2B1, HHIP, ZBTB18, IKZF4, CCP110, CGGBP1, CTNNBL1, RBBP5, RER1, ALG13, TXLNG, TMPO, BAG2, GPM6B, RAB22A, PPARGC1B, DAB2, VGF, ACTR8, TDP2, SRGAP1,
ARPP21, HOXD3, TRAPPC8, SCN1B, GLI3, CDK5R1, U2SURP, TRAM2, YIPF6, STRN3, CPD, ERH, TSLIG3A, SLC19A2, STMN2, NAV3, FKBP4, SF3B3, BCLAF3, UVRAG, EPN2, FLRT2, TOMM20, SMC6, LRCH1,
GLIS3, RIC3, OTUD3, CXADR, F2RL1, C6orf141, PRKAA2, PLEKHF2, KPNA3, MYH10, TPD52, PAQR8, LINC03122, ZER1, MEF2D, EZR, EMSY, ENY2, DPP10, SERBP1, ASCL1, PEX7, EEPD1, ZNF831, POU2F2,
DLG2, GSE1, MAP10, SHTN1, TMEM184B, SLC66A1LP, PRKDC, MAGED1, NLN, TPD52L3, ZMAT1, DCLK1, HPN, DNAJA2, ITIH4, HMGN2, ZSWIM6, JMY, TLR7, HNRNPC, DENND4B, FOXK1, FBXO30, ACKR3, PLEK,
PPP2CA, KMT2C, CSNK1D, TMEM121, WDR17, HMGN5, TMEM106B, KMT2D, ANKRD33B, FRS2, ANKRD44, ERC2, PRPF38A, ZNF24, SCAF11, LRRC8B, RPP14, PKD2, TRABD2A, SPTSSA, KTN1, ANK3, WDR26, ZFHX4, USP33,
BECN1, OCLN, MVB12B, UHMK1, SURF4, CPLANE1, SREBF1, SORCS3, RFX2, SUPT16H, STC1, PIKFYVE, NRG1, ZZZ3, RBPMS, ARCN1, ZNF217, GNB4, PPARA, REST, PHF21A, PDHB, FOXJ3, ZMYM2, PAPOLA,
PLAA, KDM7A, GCLC, PCMTD2, TKT, PRIMA1, PDCD4, IREB2, B4GALT6, AZIN1, NUP188, DNMT3B, RBMS1, RRAGD, RAD23A, ASH1L, PIK3R1, CTTNBP2NL, PDE7B, TMEM39A, NSD2, PAIP2, HEG1, MAP3K20, KMT5A,
TBL1X, FOXN3, NBEAL2, MEF2C, ABCB10, ERAP1, CRK, SLC11A2, YY1, RND2, CUL2, SEC16B, ADSS2, TVP23B, CWC27, CHMP4C, ATXN7L3B, MEX3C, DCAF16, SENP1, STT3A, IRS1, HMGN4, DCUN1D5, CDC42BPA,
KIAA2013, SPEN, CAMTA1, IKZF2, UBR1, SPTSSB, DNAJC3, OSBPL8, PLPP5, SETD1B, RIF1, CBX3, MYNN, ANGPTL1, PTAR1, METAP1, NAPG, ABI3BP, CYP26B1, FOXR2, SOWAHA, CPNE8, OSBPL9, ETV5, PBX1,
AGGF1, KLF2, VAMP7, METAP2, ANP32E, SFRP1, CCNG2, GLRA3, CSRNP3, ZNF414, TBX15, LRP8, SCAI, OXGR1, ARPP19, VRTN, LHX2, RBBP4, DPYSL3, SPATS2L, FKBP6, SLC4A4, CXCL5, TTPAL, GANAB,
STX16, REEP3, CACNA1I, NAP1L5, WSCD2, OLIG3, PANK1, TMEM196, SMIM17, SLC35D1, KIT, CASZ1, PPM1H, WNK1, SLC25A12, ADAMTS17, TRAF3, VASP, PRUNE1, VMA21, PAN2, CREBRF, SOCS7, C3orf52, DUSP7,
SIN3B, CPNE3, PCGF3, NEXMIF, TBC1D8B, AGPAT3, ATXN7, DISC1, RIPK1, HIPK1, FAXC, PRKRIP1, MMGT1, TVP23C, DIO2, C1orf52, RNPS1, STAG2, SLC16A12, RCHY1, SEPTIN2, STIM1, CASD1, BORCS6, VAPB,
EMX1, ZDHHC17, CHST2, RAB11A, FBXO28, FBXO9, FLVCR1, GLIS1, CNNM4, PCYT1B, CHD6, ARID2, GNG2, SLC2A13, CELF2, RPRM, CLTC, ZNF621, SCD, DDX3X, SUDS3, CCM2, SCN2B, ATXN3, ZNF362,
BCORL1, HIPK3, CDK12, ZKSCAN2, RNF138, BHLHE22, UBE2K, JADE1, GID4, C4orf46, RAB7A, GDF11, TLCD5, DYRK1A, SBNO1, KALRN, NFIB, GNAT1, LHX1, URI1, RPRD2, ZNF148, RANBP10, PHLDA1, NEURL1B,
ELL2, MOB3B, HSBP1, NACC1, ATP6V1C1, EARS2, PBLD, SP8, VASH2, ANKH, CYYR1, NDC1, PEX5L, WDR82, ARHGAP36, ACVR2B, MBNL1, CYLD, TFRC, PRMT8, ADCY2, UBE2W, XRN1, MRPL22, ELAVL3,
PELI2, DPF1, USP47, NEDD4L, PEA15, PARVA, PPP3R1, NEBL, ELOVL7, CCDC149, SHOX2, USP7, UTY, PARP16, NRARP, SPRED1, PDCD7, PAX6, SCARF2, SLC25A53, NUDCD3, METTL8, ELOVL4, RASL10B, NAA15,
MTCL3, OLA1, AP1S3, KLHDC10, EGFR, MTMR6, DACT3, MTDH, MAPK1, INSR, TRA2B, NSL1, ZNHIT6, PCDH17, INSIG1, ZNRF1, FAM199X, SCAMP1, SNTB2, NFIA, XPR1, ZFAND5, L2HGDH, SRSF12, CPEB2,
UBE2L3, BRPF3, RAB6B, GMFB, FGFR3, LDB3, DCUN1D3, STX11, BACH2, PRICKLE2, ZNF275, SSR1, ADAT2, TPM3, PTEN, FAIM2, MIER3, SEC62, TLL2, PHIP, GATAD2A, NFAT5, EEF2K, TNRC6C, RAB2A,
EPOP, VSTM2L, LONRF2, SYNJ2BP, MAF, AAK1, VAPA, SYT6, PTGFRN, ELMO1, KLHL15, FAM117B, SMU1, KCNN3, MBNL3, MED1, XPO4, ZHX3, CCNT2, PPARGC1A, TMTC3, WDR37, ZMAT3, TGIF2, FAABTP,
TIA1, FERMT1, SV2B, FOXP2, SAMD12, DENND11, SLC31A1, PTGR3, PRR3, DNAL1, TET3, ANTXR2, HIF1AN, RALGPS2, CD47, CNOT6L, RUNX1T1, ARHGAP31, PPP6C, KPNA4, CCSER2, CBX5, CLOCK, ANTXR1, PAPPA,
PALM2AKAP2, RAB3B, ADAMTS2, C21orf91, CRX, PLA2G12A, KCMF1, PPP1R3B, FBXO45, KCNQ3, LPP, PMEPA1, RTL6

Link: http://www.targetscan.org/cgi-bin/targetscan/vert_70/targetscan.cgi?mirg=hsa-miR-548o
